Organism: Homo sapiens
Source: miEAA, GO Annotations mature

microRNAs (6):
- hsa-miR-101-3p
- hsa-miR-15a-5p
- hsa-miR-375-3p
- hsa-miR-125a-5p
- hsa-miR-132-5p
- hsa-miR-24-3p

microRNA set: positive regulation of endothelial cell apoptotic process (GO:2000353)
